Organism: Homo sapiens
Source: ChEA3 tissue library, ovary
Content: genes co-expressed with the factor in samples of this tissue

Co-expressed genes (300):
CTD-2583A14.10, RP11-974F13.5, AC009967.3, HSCB, AC005477.1, CD48, GOT2, VSIG1, POM121L14P, LRRC63, RP11-488C13.1, AC010287.1, RP11-472I20.6, PLA2G4B, OPA3, AC004953.1, CTC-359D24.3, CIROZ, ZNF596, CBX3P1, RP11-325E5.4, NCKAP1L, SCGB2B2, TBC1D13, ARGFXP2,
FGGY, ANKRD7, TMEM220, PKD1L2, AP006285.1, AP006285.2, TMEM140, CAPN3, ZNF583, BOLL, AC016582.2, GLT1D1, RPL17P17, STAC3, PHACTR2P1, EIF5AP4, KRT18P15, LTBP2, UGT1A12P, GAL3ST4, FAM20A, CECR2, TEX29, OR2T11, IL3,
RP11-38O14.5, GPR52, RP11-571M6.15, YWHAQP5, RPL32P35, RP11-618I10.4, SIGLEC30P, NOTCH4, MYL6BP1, HLFP1, MAPK6P2, TAAR3P, NKAP, ACOD1, RP11-790I12.6, ARL6IP1P2, FRG2LP, SETP6, IFIT6P, ZFAT, GRHL3, MRPL57P8, AC019178.2, CFL1P5, RP11-476C8.2,
RP11-618N24.1, DLGAP2, FYTTD1P1, RP11-680L20.1, PRR27, SMYD1, TNPO1P1, NEIL1, AL358113.1, FCN3, RP11-697H10.1, ILDR2, RP11-545G3.2, SLC71A3P, AC013429.5, TMEM116, APOC4, GJB7, CARD14, AC018463.4, RP11-35N6.6, RP3-472M2.2, ADAM3A, CLVS1, MTND5P2,
ST13P2, METTL15P1, LRRN4CL, CPHL1P, MTCO3P13, ZNF814, RP11-404G16.2, RP11-151H2.3, TSC1, ZNF776, ENOSF1, RBM22P13, ZNF460, RP5-1000K24.2, TUBB8P6, TMEM52B, WI2-89927D4.1, MTND4P26, LSP1, SIRT5, TRAPPC9, MAPK6P4, TPCN2, NFX1, DOK6,
NHP2P1, SAR1AP1, G6PC2, ADAMTS7P4, EPHX2, PLD5, HMGN1P14, DNAJC30, FAM90A11, CD163, TTBK1, DHFR2, FAM227B, RP11-1023L17.2, MINAR2, TMEM266, RPTN, CTA-246H3.8, TANGO2, DMGDH, DLL4, RPL7P35, MARCHF2, PLIN5, NR3C2,
MYRIP, TXNDC15, RP11-10A2.1, C3orf22, FUZ, NEUROD6, RP11-12A20.6, CCND2P1, ABCG5, GMIP, TRBV12-4, NAT2, SLC17A2, PHB1P2, FLJ42102, SLC60A2P1, PDLIM3, GGT5, MDS2, FAM185A, ACP5, GOT2P2, RP11-324H7.1, SRARP, MS4A6A,
AC130360.8, USP17L10, HSD17B13, RP11-346C16.1, FOXI2, RP11-429A20.2, SAXO6, CTC-479C5.12, MTMR12, GOLGA6L5P, DHX30, RPL7AP34, MANBA, LAG3, CH17-53B9.2, ELN, CENPUP2, REDIC1, EIF3K, THEM4, ARHGEF9, EHD3, STMND1, GALR1, HRNR,
RP11-114M5.1, MT1B, ERICH5, RPSAP36, TBCK, LASP1NB, TLR6, FNDC1, CTD-2623N2.3, SLC7A9, ANKLE1, IVL, STAG3L3, PDP2, FETUB, UBE2D3P1, PHB1P7, RPSAP21, MAPKAPK5, NKD1, PRR18, KRT18P9, AKAP1, PDLIM2, NCF1,
GLULP3, AC011530.4, TUBE1, STAB1, TOX4, GPAA1P2, LRRFIP1P1, IRF4, MARK2, FAM151A, MTND4P16, CKMT2, CSRNP3, SLCO1B7, AC073551.1, TYRO3P, MAPK10, SLC30A1, FTOP1, ACAP1, KIAA0825, KLHL7, DAPK2, TAC4, CDH23,
TMEM127, ZNF586, GLUD2, RP11-1221G12.2, TMC5, MS4A4E, DYNLT4, DIPK2B, NUGGC, ERG, HLA-F, RASA4DP, ADRB3, TMEM130, IFFO1, STK11, ZNF646, PALMD, URAHP, CTC-281F24.3, LDB2, N4BP1, GPR37, CHST12, RP1-102G20.2,
COX20, SKP1P1, BIVM-ERCC5, SEPTIN3, GATD1, NLRC4, SLC30A10, KCNMB1, NABP1, IL10RA, EHBP1, VPS11, U47924.6, RP11-345P4.6, GSC, TMEM273, MMRN2, ATP10A, EMILIN2, OLR1, GS1-21A4.2, PSMD10P1, FAM174B, TUBGCP3, ZBTB9

Transcription factor: ZNF552 (zinc finger protein 552)
